Organism: Homo sapiens
Source: Enrichr library PFOCR Pathways 2023
Set type: genes read from a pathway figure of a published paper
Resource: https://pfocr.wikipathways.org/

Genes (15):
PPARG, RXRG, BCL3, PPARA, NSF, TRA, JAK2, IRS1, CLOCK, CHD5, RXRA, ACAA1A, ACAA1, PPARD, GRB2

Gene list: PMC5804041 F2
Study: PMC5804041
